homocystinuria-megaloblastic anemia cblE type
Caenorhabditis elegans, Alliance of Genome Resources disease annotations

An amino acid metabolic disorder characterized by failure of cells to incorporate methyltetrahydrofolate into methionine and somewhat variable features that include delayed psychomotor development, hypotonia, megaloblastic anemia, homocystinuria, and hypomethioninemia that has material basis in homozygous or compound heterozygous mutation in the MTRR gene on chromosome 5p15.31.

Identifier: DOID:0112255
Synonyms: functional methionine synthase deficiency type cblE; HMAE; HOMOCYSTINURIA-MEGALOBLASTIC ANEMIA, cblE COMPLEMENTATION TYPE; homocystinuria-megaloblastic anemia due to defect in cobalamin metabolism, cblE complementation type; Methylcobalamin Deficiency, CblE Type; Vitamin B12-Responsive Homocystinuria, CblE Type
Parent terms: is a autosomal recessive disease; is a Homocystinuria-Megaloblastic Anemia
Evidence codes: IEA electronic annotation

Associated genes (1):
- mtrr-1 (Methionine synthase reductase): implicated via orthology, IEA based on MTRR (Hsa)
